Organism: Mus musculus
Source: TFLink, small-scale evidence

Targets (1):
- Sox9 (SRY (sex determining region Y)-box 9): inferred by curator [TRRUST]; PMID 24276541, 29087512

Transcription factor: Arid5b (AT-rich interaction domain 5B)
